Set: GOBP_MITOCHONDRIAL_DNA_REPAIR
Species: Homo sapiens
Database: MSigDB 2026.2.Hs, GO biological process
Description: mitochondrial DNA repair
Exact source: GO:0043504

Members (6):
- PARP1 (poly(ADP-ribose) polymerase 1)
- DNA2 (DNA replication helicase/nuclease 2)
- MGME1 (mitochondrial genome maintenance exonuclease 1)
- LIG3 (DNA ligase 3)
- PRIMPOL (primase and DNA directed polymerase)
- NEURL4 (neuralized E3 ubiquitin protein ligase 4)
